# FFAT motif binding

Organism: Sus scrofa
Source: Gene Ontology annotations
Aspect: molecular function
Evidence codes: IEA electronic annotation

Binding to a FFAT motif, a short motif containing diphenylalanine in an acidic tract that targets proteins to the cytosolic surface of the ER and to the nuclear membrane by binding directly to members of the VAP (VAMP-associated protein) protein family.

Genes annotated directly (2):
- MOSPD2 (motile sperm domain containing 2): enables, IEA
- VAPB (VAMP associated protein B and C): enables, IEA

Identifier: GO:0033149
Parent terms: is a protein domain specific binding
